regulation of map kinase pathways through dual specificity phosphatases
Homo sapiens, Harmonizome dataset Biocarta Pathways

Link: http://cgap.nci.nih.gov/Pathways/BioCarta/h_dspPathway
Set type: pathway
Association: protein-pathway associations from curated pathways
Measurement: association by literature curation

Genes (9):
- DUSP8 (dual specificity phosphatase 8)
- DUSP6 (dual specificity phosphatase 6)
- MAPK3 (mitogen-activated protein kinase 3)
- DUSP9 (dual specificity phosphatase 9)
- MAPK14 (mitogen-activated protein kinase 14)
- DUSP1 (dual specificity phosphatase 1)
- MAPK8 (mitogen-activated protein kinase 8)
- DUSP2 (dual specificity phosphatase 2)
- DUSP4 (dual specificity phosphatase 4)
